microRNA: mmu-miR-146b-3p
Species: Mus musculus
Database: DIANA-TarBase v9

Targets supported by HITS-CLIP (23):
- Nup210 (nucleoporin 210)
- Nsd1 (nuclear receptor-binding SET-domain protein 1)
- Zbtb9 (zinc finger and BTB domain containing 9)
- Rabgef1 (RAB guanine nucleotide exchange factor (GEF) 1)
- Ago3 (argonaute RISC catalytic subunit 3)
- Kars1 (lysyl-tRNA synthetase 1)
- Atad2b (ATPase family, AAA domain containing 2B)
- Mapk6 (mitogen-activated protein kinase 6)
- Fam98a (family with sequence similarity 98, member A)
- Nlrc5 (NLR family, CARD domain containing 5)
- Nemp1 (nuclear envelope integral membrane protein 1)
- Nvl (nuclear VCP-like)
- Gm50253
- Foxk1 (forkhead box K1)
- Ppfia1 (protein tyrosine phosphatase, receptor type, f polypeptide (PTPRF), interacting protein (liprin), alpha 1)
- Stat4 (signal transducer and activator of transcription 4)
- Dnmt1 (DNA methyltransferase 1)
- Alkbh4 (alkB homolog 4, lysine demethylase)
- Rnf31 (ring finger protein 31)
- Cfl2 (cofilin 2, muscle)
- Fam120a (family with sequence similarity 120, member A)
- Atp6v0b (ATPase, H+ transporting, lysosomal V0 subunit B)
- Kat7 (K(lysine) acetyltransferase 7)
